ARMC1 (Homo sapiens): relations recorded in curated interaction databases

ARMC1 interacts with A2ML1 (BioGRID) [PMID 35831314]; APP (BioGRID) [PMID 21832049]; ATF1 (BioGRID) [PMID 26344197]; ATP4A (IntAct/BioGRID) [PMID 26186194, 28514442, 33961781]; BAG2 (BioGRID) [PMID 33961781]; CALM1 (BioGRID) [PMID 15840729]; CALM2 (BioGRID) [PMID 15840729]; CALM3 (BioGRID) [PMID 15840729]; CAMK2A (IntAct/BioGRID) [PMID 26186194, 28514442]; CAMK2B (BioGRID) [PMID 26186194]; CAMKV (BioGRID) [PMID 26186194, 33961781]; CFTR (IntAct) [PMID 36012204]; CNTN1 (IntAct/BioGRID) [PMID 26186194, 28514442, 33961781]; CRMP1 (IntAct/BioGRID) [PMID 26186194, 28514442, 33961781]; DCTN2 (BioGRID) [PMID 26344197]; DCX (BioGRID) [PMID 33961781]; DHTKD1 (BioGRID) [PMID 35831314]; DNAAF5 (BioGRID) [PMID 26344197]; DNAJC11 (IntAct/BioGRID) [PMID 26186194, 28514442, 33957083, 33961781, 35271311]; DNAJC17 (BioGRID) [PMID 35831314]; DPYSL2 (IntAct/BioGRID) [PMID 26186194, 28514442]; DPYSL3 (IntAct/BioGRID) [PMID 26186194, 28514442, 33961781]; DPYSL5 (BioGRID) [PMID 26186194]; ELAVL1 (BioGRID) [PMID 19322201]; EPB41L1 (IntAct/BioGRID) [PMID 26186194, 28514442].
ARMC1 interacts with EPS8 (BioGRID) [PMID 21988832]; FUS (BioGRID) [PMID 26344197]; GALE (BioGRID) [PMID 26344197]; GARS1 (BioGRID) [PMID 26344197]; GNAO1 (IntAct/BioGRID) [PMID 26186194, 28514442]; GNG2 (IntAct/BioGRID) [PMID 26186194, 28514442, 33961781]; GPM6A (IntAct/BioGRID) [PMID 26186194, 28514442, 33961781]; GPM6B (BioGRID) [PMID 26186194]; H2BC13 (IntAct/BioGRID) [PMID 26186194, 28514442, 33961781]; HNF4A (BIND) [PMID 14988562]; HNRNPDL (BioGRID) [PMID 26344197]; HSPA1A (BioGRID) [PMID 33957083, 33961781]; HSPA1B (BioGRID) [PMID 33957083, 33961781]; HSPA2 (BioGRID) [PMID 33961781]; HSPA7 (BioGRID) [PMID 33957083, 33961781]; HSPA8 (IntAct/BioGRID) [PMID 28514442, 29568061, 33961781]; HSPBP1 (IntAct/BioGRID) [PMID 28514442, 33961781]; HTRA2 (IntAct/BioGRID) [PMID 31617661]; IFIT5 (BioGRID) [PMID 35831314]; MAP2 (IntAct/BioGRID) [PMID 26186194, 28514442, 33961781]; MAPT (IntAct/BioGRID) [PMID 28514442, 33961781]; MTFR1L (IntAct/BioGRID) [PMID 25416956, 26871637, 31515488]; NAPRT (BioGRID) [PMID 35831314]; NCALD (BioGRID) [PMID 26186194]; NCAM1 (IntAct/BioGRID) [PMID 26186194, 28514442].
ARMC1 interacts with PLEKHA4 (BioGRID) [PMID 31091453]; PYCR1 (BioGRID) [PMID 35831314]; RAB3A (IntAct/BioGRID) [PMID 26186194, 28514442, 33961781]; RALB (BioGRID) [PMID 35831314]; RNF24 (IntAct/BioGRID) [PMID 32296183]; SEC23A (BioGRID) [PMID 26344197]; SLC25A46 (BioGRID) [PMID 28057766]; SNCB (IntAct/BioGRID) [PMID 26186194, 28514442, 33961781]; STX1B (IntAct/BioGRID) [PMID 26186194, 28514442, 33961781]; STXBP1 (IntAct/BioGRID) [PMID 26186194, 28514442, 33961781]; SUPV3L1 (BioGRID) [PMID 35831314]; SYN1 (IntAct/BioGRID) [PMID 26186194, 28514442, 33961781]; SYN2 (IntAct/BioGRID) [PMID 26186194, 28514442, 33961781]; SYT1 (IntAct/BioGRID) [PMID 26186194, 28514442, 33961781]; TBC1D13 (BioGRID) [PMID 35831314]; TRIM67 (BioGRID) [PMID 36215168]; TSFM (BioGRID) [PMID 35831314]; UBC (BioGRID) [PMID 28190767]; UFD1 (BioGRID) [PMID 26344197]; VSNL1 (IntAct/BioGRID) [PMID 26186194, 28514442, 33961781].